PTCH1 (Homo sapiens): relations recorded in curated interaction databases

PTCH1 interacts with ABCA2 (IntAct/BioGRID) [PMID 26186194, 28514442, 33961781]; ABHD12 (BioGRID) [PMID 33961781]; ABHD14A (IntAct/BioGRID) [PMID 28514442]; ABHD15 (BioGRID) [PMID 33961781]; ACAD10 (BioGRID) [PMID 33961781]; ADAM17 (BioGRID) [PMID 26186194]; ADGRG1 (BioGRID) [PMID 33961781]; AGPAT1 (BioGRID) [PMID 33961781]; AKAP8L (BioGRID) [PMID 26885983]; ANKRD46 (BioGRID) [PMID 33961781]; APPBP2 (IntAct/BioGRID) [PMID 32296183]; ARRB2 (BioGRID) [PMID 26885983]; ARSK (IntAct/BioGRID) [PMID 26186194, 28514442, 33961781]; ASPH (IntAct/BioGRID) [PMID 26186194, 28514442, 33961781]; ATF6B (BioGRID) [PMID 26186194]; ATG101 (BioGRID) [PMID 29453315]; ATG13 (BioGRID) [PMID 29453315]; ATM (BioGRID) [PMID 15142440]; ATP5F1C (BioGRID) [PMID 26885983]; ATXN3 (BioGRID) [PMID 31253779]; B3GLCT (BioGRID) [PMID 26186194]; B4GALT1 (IntAct/BioGRID) [PMID 26186194, 28514442, 33961781]; B4GALT3 (BioGRID) [PMID 26186194, 33961781]; B4GALT7 (IntAct/BioGRID) [PMID 26186194, 28514442, 33961781]; BDNF (BioGRID) [PMID 33961781].
PTCH1 interacts with BPNT2 (IntAct/BioGRID) [PMID 26186194, 28514442, 33961781]; BTN2A1 (IntAct/BioGRID) [PMID 28514442, 33961781]; BTRC (BioGRID) [PMID 26885983]; CACNA2D1 (IntAct/BioGRID) [PMID 26186194, 28514442]; CACNA2D2 (IntAct/BioGRID) [PMID 26186194, 28514442, 33961781]; CADM4 (BioGRID) [PMID 33961781]; CAMSAP3 (BioGRID) [PMID 26885983]; CASP9 (BioGRID) [PMID 25092867]; CAV1 (BioGRID) [PMID 11278759]; CCNB1 (BIND/IntAct/DIP/BioGRID/HPRD) [PMID 9926943, 11331587, 15592520, 19502428]; CCPG1 (BioGRID) [PMID 26186194]; CD200R1 (IntAct/BioGRID) [PMID 32296183]; CD74 (IntAct/BioGRID) [PMID 32296183]; CD79A (IntAct/BioGRID) [PMID 32296183]; CDK1 (HPRD) [PMID 11331587]; CDON (IntAct) [PMID 21802063]; CELSR1 (BioGRID) [PMID 33961781]; CEMIP2 (IntAct/BioGRID) [PMID 26186194, 28514442, 33961781]; CHPF (BioGRID) [PMID 26186194, 33961781]; CHPF2 (BioGRID) [PMID 33961781]; CHRD (BioGRID) [PMID 33961781]; CHST12 (IntAct/BioGRID) [PMID 26186194, 28514442, 33961781]; CHST14 (IntAct/BioGRID) [PMID 26186194, 28514442, 33961781]; CHST3 (IntAct/BioGRID) [PMID 28514442, 33961781]; CHSY1 (IntAct/BioGRID) [PMID 26186194, 28514442, 33961781].
PTCH1 interacts with CIRBP (BioGRID) [PMID 26885983]; CLGN (BioGRID) [PMID 33961781]; CLPX (BioGRID) [PMID 26885983]; CLTC (BioGRID) [PMID 26885983]; CMAS (BioGRID) [PMID 26885983]; CNNM1 (IntAct/BioGRID) [PMID 26186194, 28514442, 33961781]; CNNM3 (BioGRID) [PMID 33961781]; CNNM4 (BioGRID) [PMID 26186194]; CNTNAP3 (IntAct/BioGRID) [PMID 26186194, 28514442, 33961781]; CNTNAP3B (BioGRID) [PMID 33961781]; COCH (IntAct/BioGRID) [PMID 26186194, 28514442, 33961781]; COL18A1 (IntAct/BioGRID) [PMID 26186194, 28514442, 33961781]; CPSF6 (BioGRID) [PMID 26885983]; CREB3 (IntAct/BioGRID) [PMID 25910212]; CRLF1 (BioGRID) [PMID 33961781]; CSNK1A1 (BioGRID) [PMID 26885983]; CSNK1A1L (BioGRID) [PMID 26885983]; CSNK2A2 (BioGRID) [PMID 26885983]; CUL1 (BioGRID) [PMID 26885983]; CUL2 (BioGRID) [PMID 26885983]; CUL3 (BioGRID) [PMID 26885983]; DDX19B (BioGRID) [PMID 26186194, 33961781]; DHFR2 (IntAct/BioGRID) [PMID 26186194, 28514442, 33961781]; DHH (HPRD) [PMID 8906787, 9811851]; DYNC1H1 (BioGRID) [PMID 26885983].
PTCH1 interacts with E2F7 (BioGRID) [PMID 26885983]; ECE1 (BioGRID) [PMID 33961781]; EGFR (IntAct/BioGRID) [PMID 26186194, 28514442, 33961781]; ELOB (BioGRID) [PMID 26885983]; ELOC (BioGRID) [PMID 26885983]; ENDOG (BioGRID) [PMID 26186194, 33961781]; ENPP1 (IntAct/BioGRID) [PMID 26186194, 28514442, 33961781]; ENTPD6 (BioGRID) [PMID 33961781]; EPRS1 (BioGRID) [PMID 26885983]; EXT1 (IntAct/BioGRID) [PMID 26186194, 28514442, 33961781]; FAM209A (IntAct/BioGRID) [PMID 32296183]; FBL (BioGRID) [PMID 26885983]; FHL2 (BioGRID) [PMID 25092867]; FIG4 (BioGRID) [PMID 26885983]; FUT11 (IntAct/BioGRID) [PMID 26186194, 28514442, 33961781]; GALNT18 (IntAct/BioGRID) [PMID 28514442, 33961781]; GALNT2 (BioGRID) [PMID 33961781]; GALNT7 (BioGRID) [PMID 26186194]; GAR1 (BioGRID) [PMID 26885983]; GCNT1 (IntAct/BioGRID) [PMID 26186194, 28514442, 33961781]; GDF15 (BioGRID) [PMID 33961781]; GPX8 (BioGRID) [PMID 33961781]; GRK2 (IntAct/DIP/BioGRID) [PMID 19502428, 26885983, 31253779]; GRK3 (BioGRID) [PMID 26885983]; HHIP (IntAct) [PMID 19561609].
PTCH1 interacts with HIBADH (IntAct/BioGRID) [PMID 32296183]; HIPK2 (HPRD) [PMID 12874272]; HLA-A (IntAct/BioGRID) [PMID 26186194, 28514442]; HLA-B (BioGRID) [PMID 33961781]; HLA-C (IntAct/BioGRID) [PMID 26186194, 28514442, 33961781]; HS6ST2 (BioGRID) [PMID 26186194]; HSPA5 (BioGRID) [PMID 26186194, 33961781]; HTT (IntAct) [PMID 32814053]; HYAL2 (BioGRID) [PMID 33961781]; ICAM5 (BioGRID) [PMID 33961781]; IDUA (BioGRID) [PMID 33961781]; IHH (HPRD) [PMID 9811851]; IMPDH2 (BioGRID) [PMID 26885983]; ITCH (BioGRID) [PMID 25092867]; ITGA4 (IntAct/BioGRID) [PMID 26186194, 28514442]; ITGA6 (IntAct/BioGRID) [PMID 26186194, 28514442, 33961781]; ITGA7 (IntAct/BioGRID) [PMID 26186194, 28514442, 33961781]; ITGA8 (BioGRID) [PMID 26186194]; ITGAV (IntAct/BioGRID) [PMID 28514442, 33961781]; KHDRBS1 (BioGRID) [PMID 26885983]; KHDRBS2 (BioGRID) [PMID 26885983]; KHDRBS3 (BioGRID) [PMID 26885983]; KIAA2013 (BioGRID) [PMID 33961781]; KPNA2 (BioGRID) [PMID 26885983]; L1CAM (BioGRID) [PMID 33961781].
PTCH1 interacts with LAMA5 (BioGRID) [PMID 33961781]; LAMB3 (BioGRID) [PMID 33961781]; LAMC2 (BioGRID) [PMID 33961781]; LBR (BioGRID) [PMID 26885983]; LDHB (BioGRID) [PMID 26885983]; LPCAT2 (BioGRID) [PMID 33961781]; LRFN3 (IntAct/BioGRID) [PMID 26186194, 28514442, 33961781]; LSM14A (BioGRID) [PMID 26885983]; LSM14B (BioGRID) [PMID 26885983]; MAN2A1 (IntAct/BioGRID) [PMID 26186194, 28514442, 33961781]; MAN2A2 (BioGRID) [PMID 33961781]; MARCHF5 (BioGRID) [PMID 33961781]; MBTPS1 (BioGRID) [PMID 33961781]; METRN (BioGRID) [PMID 33961781]; MFGE8 (BioGRID) [PMID 33961781]; MGAT1 (BioGRID) [PMID 26186194]; MGAT5 (IntAct/BioGRID) [PMID 26186194, 28514442, 33961781]; MGRN1 (BioGRID) [PMID 33961781]; MKRN2 (BioGRID) [PMID 32460013]; MOXD1 (BioGRID) [PMID 26186194]; MRE11 (BioGRID) [PMID 26885983]; MST1R (BioGRID) [PMID 33961781]; MTDH (BioGRID) [PMID 26885983]; MTMR14 (BioGRID) [PMID 26885983]; MUCL1 (BioGRID) [PMID 26186194, 33961781].
PTCH1 interacts with MYL6 (BioGRID) [PMID 26885983]; MYORG (BioGRID) [PMID 26186194, 33961781]; NDST2 (IntAct/BioGRID) [PMID 26186194, 28514442]; NEDD4 (BioGRID) [PMID 25092867]; NEDD4L (BioGRID) [PMID 25092867]; NETO2 (IntAct/BioGRID) [PMID 26186194, 28514442]; NPTX1 (IntAct/BioGRID) [PMID 28514442]; NSRP1 (BioGRID) [PMID 26885983]; OS9 (BioGRID) [PMID 33961781]; P3H3 (BioGRID) [PMID 33961781]; PAM (IntAct/BioGRID) [PMID 26186194, 28514442, 33961781]; PCSK9 (BioGRID) [PMID 33961781]; PDF (IntAct/BioGRID) [PMID 26186194, 28514442, 33961781]; PEX6 (BioGRID) [PMID 33961781]; PHB1 (BioGRID) [PMID 26885983]; PIKFYVE (BioGRID) [PMID 26885983]; PIP4K2A (BioGRID) [PMID 26885983]; PIP4K2B (BioGRID) [PMID 26885983]; PIP4K2C (BioGRID) [PMID 26885983]; PLAU (BioGRID) [PMID 33961781]; PLXNA1 (BioGRID) [PMID 26186194, 33961781]; PLXNA3 (BioGRID) [PMID 33961781]; PLXNB2 (IntAct/BioGRID) [PMID 26186194, 28514442, 33961781]; PLXND1 (BioGRID) [PMID 33961781]; POGLUT1 (BioGRID) [PMID 33961781].
PTCH1 interacts with POGLUT2 (BioGRID) [PMID 33961781]; POMGNT2 (IntAct/BioGRID) [PMID 26186194, 28514442, 33961781]; POMT2 (BioGRID) [PMID 26186194]; PPIA (BioGRID) [PMID 26885983]; PPIB (BioGRID) [PMID 26885983]; PPIL4 (BioGRID) [PMID 26885983]; PRF1 (BioGRID) [PMID 33961781]; PRMT1 (BioGRID) [PMID 26885983]; PRPF19 (BioGRID) [PMID 26885983]; PRRC2A (BioGRID) [PMID 26885983]; PSMA1 (BioGRID) [PMID 26885983]; PSMA4 (BioGRID) [PMID 26885983]; PSMA6 (BioGRID) [PMID 26885983]; PSMA7 (BioGRID) [PMID 26885983]; PSMA8 (BioGRID) [PMID 26885983]; PSMC2 (BioGRID) [PMID 26885983]; PSMC3 (BioGRID) [PMID 26885983]; PSMC4 (BioGRID) [PMID 26885983]; PSMC5 (BioGRID) [PMID 26885983]; PSMD1 (BioGRID) [PMID 26885983]; PSMD11 (BioGRID) [PMID 26885983]; PSMD12 (BioGRID) [PMID 26885983]; PSMD2 (BioGRID) [PMID 26885983]; PSMD3 (BioGRID) [PMID 26885983]; PSMD6 (BioGRID) [PMID 26885983].
PTCH1 interacts with PSMD8 (BioGRID) [PMID 26885983]; PXYLP1 (IntAct/BioGRID) [PMID 26186194, 28514442, 33961781]; QPCTL (BioGRID) [PMID 26885983]; RAB11A (BioGRID) [PMID 34079125]; RAD50 (BioGRID) [PMID 26885983]; RAN (BioGRID) [PMID 26885983]; RANP1 (BioGRID) [PMID 26885983]; RB1CC1 (BioGRID) [PMID 29453315]; RDH11 (BioGRID) [PMID 33961781]; RNF130 (IntAct/BioGRID) [PMID 26186194, 28514442, 33961781]; ROR2 (BioGRID) [PMID 33961781]; RPN1 (BioGRID) [PMID 26885983]; SEMA3B (BioGRID) [PMID 33961781]; SEMA3C (BioGRID) [PMID 33961781]; SEMA4B (BioGRID) [PMID 33961781]; SEMA4F (BioGRID) [PMID 26186194]; SEMA4G (BioGRID) [PMID 33961781]; SEMA6A (IntAct/BioGRID) [PMID 26186194, 28514442, 33961781]; SEMA6B (BioGRID) [PMID 33961781]; SHH (IntAct/BioGRID/HPRD) [PMID 9811851, 16282375, 19561609, 29954986, 29995851, 30139912 and 1 more]; SIGLEC12 (IntAct/BioGRID) [PMID 32296183]; SIL1 (BioGRID) [PMID 33961781]; SKP1 (BioGRID) [PMID 26885983]; SLIT2 (BioGRID) [PMID 26186194]; SMO (IntAct/BioGRID/HPRD) [PMID 8906787, 9811851, 11278759, 19561609].
PTCH1 interacts with SMURF1 (BioGRID) [PMID 25092867]; SMURF2 (BioGRID) [PMID 25092867]; SPG7 (BioGRID) [PMID 33961781]; SPPL2B (IntAct/BioGRID) [PMID 26186194, 28514442, 33961781]; ST3GAL4 (IntAct/BioGRID) [PMID 26186194, 28514442, 33961781]; ST3GAL6 (IntAct/BioGRID) [PMID 26186194, 28514442, 33961781]; ST6GALNAC3 (IntAct/BioGRID) [PMID 26186194, 28514442]; ST6GALNAC4 (BioGRID) [PMID 33961781]; ST8SIA4 (IntAct/BioGRID) [PMID 26186194, 28514442, 33961781]; STAT3 (BioGRID) [PMID 29449694]; STOM (IntAct/BioGRID) [PMID 32296183]; STRAP (BioGRID) [PMID 26885983]; SULF2 (IntAct/BioGRID) [PMID 26186194, 28514442, 33961781]; TCTN3 (BioGRID) [PMID 33961781]; TGFB1 (BioGRID) [PMID 33961781]; TGFBR3 (IntAct/BioGRID) [PMID 26186194, 28514442, 33961781]; TMEM131 (BioGRID) [PMID 26186194, 26885983, 33961781]; TMEM131L (BioGRID) [PMID 33961781]; TMEM132A (IntAct/BioGRID) [PMID 26186194, 28514442, 33961781]; TMEM160 (BioGRID) [PMID 26186194, 33961781]; TMPRSS2 (IntAct/BioGRID) [PMID 32296183]; TOP3B (BioGRID) [PMID 35748872]; TOR1AIP1 (BioGRID) [PMID 26186194]; TPST2 (IntAct/BioGRID) [PMID 26186194, 28514442, 33961781]; TRAPPC5 (BioGRID) [PMID 26885983].
PTCH1 interacts with TRAPPC6B (BioGRID) [PMID 26885983]; TRIM28 (BioGRID) [PMID 26885983]; TRMT2A (BioGRID) [PMID 33961781]; TSPAN8 (BioGRID) [PMID 31253779]; TTC13 (BioGRID) [PMID 33961781]; TTC17 (IntAct/BioGRID) [PMID 26186194, 28514442, 33961781]; TXNDC15 (BioGRID) [PMID 26186194]; TYK2 (BioGRID) [PMID 26885983]; UGT3A2 (IntAct/BioGRID) [PMID 26186194, 28514442, 33961781]; UGT8 (IntAct/BioGRID) [PMID 26186194, 28514442, 33961781]; ULK1 (BioGRID) [PMID 29453315]; USP15 (BioGRID) [PMID 26885983]; VAC14 (BioGRID) [PMID 26885983]; VIM (BioGRID) [PMID 26885983]; VIRMA (BioGRID) [PMID 29507755]; WARS1 (BioGRID) [PMID 26885983]; WNT16 (BioGRID) [PMID 33961781]; WWP1 (BioGRID) [PMID 25092867, 34161574]; WWP2 (BioGRID) [PMID 25092867]; YAP1 (IntAct/BioGRID) [PMID 25283809]; ZRANB2 (BioGRID) [PMID 26885983]; ZYG11B (BioGRID) [PMID 26885983].
PTCH1 is in a complex with CCNB1 (CORUM) [PMID 11331587]; CDK1 (CORUM) [PMID 11331587].